regulation of protein ubiquitination
Xenopus tropicalis, Gene Ontology annotations

Any process that modulates the frequency, rate or extent of the addition of ubiquitin groups to a protein.

Identifier: GO:0031396
Parent terms: is a regulation of protein modification by small protein conjugation or removal
Regulates: regulates protein ubiquitination
Child terms with annotated genes: negative regulation of protein ubiquitination (10); positive regulation of protein ubiquitination (16); regulation of protein polyubiquitination (1)
Aspect: biological process
Evidence codes: IEA electronic annotation

Genes annotated directly (1):
- mtbp (MDM2 binding protein): acts upstream of or within, IEA

Further genes annotated to more specific terms (25):
- n4bp1 (nedd4 binding protein 1)
- LOC100492519 (uncharacterized LOC100492519)
- fbxo5 (F-box protein 5)
- commd1 (copper metabolism domain containing 1)
- cep78 (centrosomal protein 78kDa)
- ndfip2 (Nedd4 family interacting protein 2)
- nlk.2 (nemo-like kinase, gene 2)
- ndfip1 (Nedd4 family interacting protein 1)
- phf23 (PHD finger protein 23)
- bag5 (BAG cochaperone 5)
- birc7 (baculoviral IAP repeat containing 7)
- elp3 (elongator acetyltransferase complex subunit 3)
- nxn (nucleoredoxin)
- LOC100490339 (uncharacterized LOC100490339)
- usp44 (ubiquitin specific peptidase 44)
- mad2l2 (mitotic arrest deficient 2 like 2)
- ube2s (ubiquitin conjugating enzyme E2 S)
- birc2 (baculoviral IAP repeat containing 2)
- sprtn (SprT-like N-terminal domain)
- ubxn1 (UBX domain protein 1)
- LOC101733194 (uncharacterized LOC101733194)
- wfs1 (Wolfram syndrome 1 (wolframin))
- klhl40 (kelch like family member 40)
- fbxo33 (F-box protein 33)
- xiap (X-linked inhibitor of apoptosis)
